Organism: Rattus norvegicus
Source: miEAA, GO Annotations indirect mature

microRNAs (1):
rno-miR-101a-3p

microRNA set: metanephric tubule development (GO:0072170)
